Hololena curta: curated Gene Ontology annotations
Source: UniProt-GOA
Evidence codes: EXP inferred from experiment

extracellular region (cellular component, GO:0005576)
- P15968 (Mu-agatoxin-Hc1c): located in, EXP PMID:2298738
- P60177 (Mu-agatoxin-Hc1b): located in, EXP PMID:2298738
